# HYOU1

Organism: Homo sapiens
Source: miEAA, miRTarBase mature

microRNAs (29):
hsa-miR-1296-5p, hsa-miR-15a-5p, hsa-miR-15b-5p, hsa-miR-16-5p, hsa-miR-183-5p, hsa-miR-193a-3p, hsa-miR-193b-3p, hsa-miR-195-5p, hsa-miR-3126-5p, hsa-miR-3153, hsa-miR-335-5p, hsa-miR-4510, hsa-miR-455-3p, hsa-miR-484, hsa-miR-5584-5p, hsa-miR-6127, hsa-miR-6129, hsa-miR-6130, hsa-miR-6133, hsa-miR-615-3p, hsa-miR-6732-5p, hsa-miR-6733-5p, hsa-miR-6739-5p, hsa-miR-6798-5p, hsa-miR-6834-5p,
hsa-miR-6875-5p, hsa-miR-760, hsa-miR-766-3p, hsa-miR-93-3p
